Organism: Homo sapiens
Source: Harmonizome dataset HPO Gene-Disease Associations
Set type: phenotype
Association: gene-phenotype associations by mapping disease genes to disease phenotypes
Measurement: association by data aggregation

Genes (16):
AGA ARSB CTSA FUCA1 GNPTAB GNPTG GNS GUSB HGSNAT IDS IDUA MAN2B1 NAGLU NEU1 SGSH SUMF1

Set: dysostosis multiplex
Link: http://compbio.charite.de/hpoweb/showterm?id=HP:0000943
